Set: nephrotic syndrome
Species: Homo sapiens
Database: Harmonizome dataset DISEASES Text-mining Gene-Disease Association Evidence Scores
Description: Xref MGI. (Human Disease Ontology, DOID_1184)
Set type: disease
Association: gene-disease associations from automated text-mining of biomedical literature
Measurement: association by text-mining

Genes (326):
NPHS1 NPHS2 ALB LYZ CD2AP CD79A ACTN4 SERPINC1 WT1 KIRREL1 ACE PLCE1 SYNPO APOB TRPC6 POMC PLA2R1 NPPA SMARCAL1 REN SPG7 CMIP LPA TF MYO1E
B2M FBXL20 PROS1 COQ2 COQ8B STOM CABIN1 LPL FN1 APOE LCAT AQP2 INF2 PTPRO PLG APOA1 COQ6 F12 NR3C1 TNS2 KIRREL3 SERPINF2 PDSS2 F9 C3
MPV17 LRP2 F2 HSP90AA1 RARA TGFB1 AVP SDC2 PLA2G1B IL2RA VEGFA GNS SAA1 TJP1 F3 LMX1B APOA2 SMPDL3B SLC3A2 ITGA3 CD4 KIRREL2 GC IL13 CD19
F8 ANGPTL4 ZHX3 TREH PTH AGPAT3 HPX ALPG ALPP ALPL F5 IL2 SERPIND1 GZF1 LAMA5 HMGCR PIGN ARHGDIA CD68 CD80 SOD2 CTXN1 PPBP CYCS IL36A
IQGAP1 GCA COX5A PPOX GPX1 PLAT SCNN1B GPX5 ENTPD1 SAA2 GPX4 CRP CYP7A1 HP AFM MGP HPR IGSF5 AQP3 PTPRU NDUFA5 CORIN VWF CAT ZHX1
INS APOL1 SEBOX CFP COQ4 HLA-DRB1 TNF SYNJ1 CUBN SERPINA7 SOCS4 IGLV1-51 TTR LCN2 COL4A3 HLA-A IFNA1 SERPINB7 IL4 AGT IGF1 MIR192 MME KLKB1 SERPINA6
APOC3 SNX16 TBX1 SCO1 NHERF2 SERPINA4 DDN AFP SH3GL2 CST3 MEFV NARS1 THBD LCA10 IL18 AMOTL1 HBE1 COQ9 PBX4 F7 RORC SREBF2 PAX2 PLAU COL4A4
SPP1 CD44 NEIL1 CP DNAH8 SCNN1A PSMB10 MPO MN1 HERC3 GP1BA PSMD14 SGK1 ADIPOQ GSTK1 CCL2 COQ7 PITPNB IGFBP3 SH3GL3 IGHA1 CD3G EDA AMBP SDK1
PF4 DNM2 PIGC HAVCR1 MAGI2 LDLR RAF1 SELP TNFRSF1B AGTR1 PRSS8 CLNS1A CETP SCARB1 GLCCI1 IL1B BCAT2 EZR MYH9 FTH1 IGFBP2 NFRKB STS GUSB CFB
COL4A5 PDXP FOXP3 ITSN2 IFNA2 APOC2 THEM5 AHSG CFH CXCL8 IL6 SERPINE1 POU6F2 WEE1 DGCR6 HRG TNC BGLAP DCAF7 HPSE HLA-DQB1 HLA-DQA1 SERPINA1 PCNA NPPC
NSDHL PRTN3 TRPV5 PRKD2 COG2 CANX FTL GSN NEBL ALG10 KIF27 MIF MS4A2 AMPD2 KNG1 BCHE PKD2 ACTB LAMB1 DNM3 AFF2 HLA-DQA2 TIMP1 FRAT1 DHX15
HAND1 FMN1 SOAT2 WTIP CFI LVRN IFNB1 MGAM GPAM LEP ZNF266 MX2 ARHGEF19 EFNB1 CMAS CASK UBC NID1 RPS27A GPC5 ETV4 UBB CA10 SPTBN1 MOGS
CD14 ILK SPTAN1 COL5A1 RRM1 LIG3 APLP1 FAT1 MX1 LAMC2 PSAP PAEP TREX1 TRPC3 IL10 SLC26A3 CD151 ARRB2 HMGA2 MMP14 CD276 CTNND1 ITGB1 LAMB2 CR1
IGF2R
